# SP in caudal midinferior temporal cortex (area TF)

Organism: Homo sapiens
Source: Harmonizome dataset Allen Brain Atlas Prenatal Human Brain Tissue Gene Expression Profiles
Set type: tissue
Association: gene-tissue associations by differential expression of gene across tissues
Measurement: gene expression by microarray

High expression (1329):
H2AJ SEL1L PAPPA2 CPVL PRINS SRP14P1 LOC100286946 MARK1 SGMS1 ARMH4 ZNF280A STARD13 COL19A1 KIAA1217 WBP2 MUC17 HIVEP1 SH2D4A ANKRD33B DPP4 FBXW7 RASAL2 RAPH1 TCEAL1 CDH2
EPB41L4A FMN2 ANKRA2 BICRAL SPOP LOC100132304 DNASE1L2 KLK9 PIWIL4 GRIA1 NPR3 MAN2A2 ARL17A FBXL17 PLK2 PIEZO2 SLC34A1 ANKRD12 HDGFL1 LRIF1 ODF1 ATP8A2 IGFBP3 SMG1 HTR2B
CDR1 KHDC3L OR1A1 COMMD2 HCP5 ASPHD2 CD1B KIRREL3-AS3 LVRN PLEKHA5 ZNF324 RAB11FIP4 PDXDC2P ABCA2 SORCS1 SIRT5 ANGPTL5 ATP2B2 KRT12 PCSK5 RIPPLY2 MAP2 IGKV1D-8 PDE8B FAM81A
FRMPD4 ULK3 GFRA4 KIDINS220 RYR3 CREBRF HECTD2 GABRP IL13 MCTP1 DCAF4L2 ADGRF4 ATXN10 ZNF638 LINC00158 MMP16 SAA2 TLE4 SMG6 ALDH3B2 SYCN SFMBT1 USP32P2 C1QC MYO1C
WDR59 NUAK1 CLLU1 COL6A5 CNTN1 ITGB6 ACBD4 EPOP WNT9A SERINC5 POU6F2 LMO3 TOX4 PAEP ANKS1B TNIK TREML2 DHX29 CIDEA KCNMA1 TBC1D20 CYP4F8 RAET1K SMARCA2 GRID2
ZNF534 ZNF780A MIAT SEZ6 HCG9 LOC100132261 ZXDB PILRB ATP4A LINC01140 AGAP11 TBR1 TCF23 ADAMTS8 SETD2 CD1D NYAP2 KCNA4 TMPRSS13 AMZ1 BICRA JMY TMCC3 PRICKLE2 XKR4
FAM186B ADTRP ARL14 GPHN CCBE1 WNT7B CFHR4 LRRC37B DICER1 ABCC2 DPY19L2 GOLGA5 ZNF767P LOC283861 NR6A1 OR11H1 AP2A1 SACK1B ANKRD33 SREK1IP1 ZNF594 UGT2A1 OR51G1 LINC02076 PTPRU
CMTM8 ASAP1-IT1 LINC01599 POLM ACBD6 FCHO2 IFITM5 LINC00663 LINC00597 CD300LD-AS1 ARB2A MAPK8IP3 CLPTM1 LOC100134173 KRTAP6-2 DOP1A LOC650157 PLEKHH2 LCE2B NDST2 FBXL22 IL34 OR13C4 CSNK1D MAP3K8
LEMD2 STT3B OVCH1 CBX7 VPS41 TSPYL6 CNBD1 RBM5 OR10J3 LINC02880 ZBTB12 TRIB1 MICAL2 KCNJ4 IZUMO1 MYO1E CYP2B6 BGN EPHA8 RBPJP6 FKBP5 SLC5A8 YY2 GDF3 CACNB2
PILRA BACE2 IL16 FCRL2 LMX1A KAT6B KCNAB3 CCL25 SYNPR LRFN1 KLHL27 NKAPL REG3G ADGRB3 ATRX OR2T2 BPTF LOC646127 AXIN2 SRSF11 PDZD2 AHCTF1 GOLGA6C PLGLB2 CYP2D6
HPS4 POTED PAPOLG MYMK DDX10 NXPH3 TMEM171 KRTAP10-11 OR4D6 LOC100288908 NRG3 CAMSAP1 PTX4 MAN2A1 ASTN2 ZNF263 HBG2 IGFBP5 OR2M3 AFDN-DT GLMN ATRNL1 SMG1P1 PRKAB2 RETREG3
RPL36A OR13J1 LNX2 LRRC37BP1 MESP1 CCDC144A NDOR1 MAGEE2 JMJD7-PLA2G4B DDX31 PRLHR DPP10 ZNF804B DIMT1 PTPN4 SUGT1P3 KPNA5 ARID4A PKN2 BDP1 CLCN4 CHTF8 TMEM8B ITLN2 CDK13
ZNF283 DESI2 B4GALNT2 GHRL USP32P1 RNF212 FOXH1 ATAD2B POM121C POMT1 KMT2A FRAT1 PTPN11 LRRTM2 CALN1 LOC340085 FAM110C PNPLA3 GRM6 WDR97 CD101 NR2C2 CT47A11 GPX5 ATG14
UVSSA ZFP69B RIMBP3 NPIPB15 CSNK2A3 DKK1 TARBP1 SYCP2L MCM3AP-AS1 LAT TTC14 ARL14EP NPTX1 INSL5 CCDC171 FAT3 FAP HSF4 TEX11 POLR3B CYP26A1 TNRC6A WDR93 PRKCE SART3
LINC01002 SMG1P7 RRN3P3 PDE10A KRTAP4-2 GLB1L2 POU2AF3 LRRC7 POU5F1 TAS2R45 VEGFD ZFPM2 SESTD1 SYN3 MC4R C3P1 OMG NRG4 NAA35 PGC KCNK16 GRM5 NSMAF U2SURP RDH14
SYT14 NCKAP1 LOC727930 APPL1 PARP10 MGC45800 FAM151B ARHGAP5 NOXO1 ADCY4 MBD1 IGHMBP2 PHGR1 GRM2 DDX6 P2RY11 ZNF420 ZNF12 RPL24 LOC339059 ILDR1 SLIT1 RAP2A MARCHF3 THUMPD1
NUMB GRIK3 ZNF132 ZSWIM5 SMIM43 IGSF5 FAM181B CSTL1 ZNF808 CLDN6 FLJ32790 DHRS9 ANKRD36C GOLGA8A SLC46A3 TEKT3 KRT76 TMPRSS11E KRT39 LSMEM2 MYOZ2 RUFY2 ANKRD36BP2 CLEC2A SESN3
GPR139 LTA LINC00260 GRAMD2A ZC3H12B ASB4 INPP4A PIK3R5 TRIL PHEX ZDHHC22 PDP1 RPS16 TBC1D8 CCDC61 DMRT2 HSF2BP FAM194C RRN3P1 MTF2 NALCN LOC400590 OR2T27 USP33 MYCBP2
AGAP4 CXCR5 TXNIP MRAP2 C10orf62 RAB14 GAK ASAP1 FIMP1 DPPA3P2 LCE5A DRD4 COG3 EFHB UMODL1 NBEA NUDT9P1 PDS5B WNT2B SYT1 RPLP0 CSAD PPTC7 KHDRBS3 GALNT13
OR7G3 MLIP ADAMTSL1 RFXAP KIT SLC37A3 TPSG1 DENND5B KCTD12 PCDH1 PPARG CLUHP3 ZMYND8 ST6GAL1 OBI1 PLCL2 FAM106A PRG2 CBFB KLHL32 NPBWR1 SOBP GK5 SIK1 VSX2
SACK1A SLCO1B1 SYNPO2L CEACAM19 BRF1 RPS15A TMEM167B TMEM151A MON2 CLTCL1 KMT2E ZNF362 RBM44 ZNF841 NKX2-6 HOXD9 ARHGAP20 PRH1 REV1 WWC2 STXBP2 YTHDC1 ANXA2R STAT2 PHACTR3
PTPRCAP HAS3 CACNG3 OR5M9 CHD9 LINC00917 GALC LINC00957 CES4A ADCY10 ANKRD36B CBARP AFM ZNF324B RNF44 PKD1 ASTE1 RPRML TMEM178A SPRR2G FGF18 PLA2G7 SPEM1 ZNF300P1 ZNF654
STXBP3 TMEM51-AS1 LCE1B CTTNBP2 HCAR2 GOLGA4 MTNR1A FAN1 USP13 XPR1 B3GALT2 LUZP4 OR5I1 KDM6A TSKU TNNI1 SHPRH NKX1-2 PTPN7 SDR16C6P KAT6A OSBPL3 TRAPPC11 ZNF773 LPAR5
KAZN MST1P2 NELFA ZNRF2 MT4 SDAD1 RASA1 AJAP1 RFX7 ZNF566 PIP5K1P1 VWA2 LUC7L3 SPRR1A HCG26 HOXB7 FIRRE HPSE2 ATP1A3 ZCCHC7 DNAJB14 RAPGEF5 DPT CFAP97D1 IGFALS
VRK2 VWA3A ZNF285 RC3H1 WDR75 DYTN PTGS2 LINC00670 GPR37 ARGLU1 CUL5 MEFV FBXO10 RREB1 GOLPH3 NAV2 RPL32 HECA TMEM168 CRACR2B SPPL2B ARHGEF15 SEMA3A KL MEGF11
OR9Q2 FHIP2B INSR PIK3AP1 ARHGEF10 NOP9 DPY19L1P1 OR6C76 LCE3B CPLANE1 ZNF573 CFAP100 FRMD1 USP47 BBS5 ORC5 TOPORS INO80 ZNF236 PRR35 ZSCAN21 DMP1 OCA2 MFSD2B FLJ22184
FFAR4 CCDC186 CIRSR SLITRK5 AFTPH IL4R HBS1L ARHGEF12 ERP44 SLURP1 VPS35L NPHS1 UBE3A ZNF333 LOC389199 WDR43 RAB28 TOR4A RLF SLC23A3 NEXMIF DIRC1 MCAT C20orf203 CAMKV
CHST15 NR4A2 SLC39A14 RERE LZTR1 OR11A1 CEP57 TAS2R5 PNMA8B PATE3 CYP2C18 DNAJB8 MAP3K21 CPLX3 CUZD1 TMEM185B SIRT4 ARRB2 FCGR1A TRAPPC8 PBRM1 UGGT1 KLF3-AS1 ZFP37 AGTR1
ING2 MST1 ARHGAP45 NFASC MDGA2 CD226 HCRTR2 SEMA3E GML PELI1 ADRA2A ADCY2 PRAMEF1 SRRM2 NIN TRIM74 TCL6 PCM1 TENM3 LMO7 RHAG TCN1 IL12B KIAA0087 COL23A1
ARHGAP44 GIMAP6 SPRR3 TSSK1B TMEM139 GRIA3 BMPR2 TNFSF11 C5orf47 ALOX12P2 YEATS2 GNMT WFS1 ARID3C OR51G2 GJA5 ARSK ZNF697 DDX3X DSCAML1 ARHGAP39 UFL1 EDC4 GPRIN3 SMARCC2
SCN3A ADI1 EXOSC6 AVPR1A TRIM15 TCAM1P MCM3AP GRM3 GNAT2 FMNL2 KCNG1 LINC00342 CRTC1 DYRK3 MARCHF4 PLPPR4 ASGR2 DPRX CAMSAP2 RENBP FHIP1B OR52B4 PEX3 ASB14 CCSER1
ZNF616 PRPS2 VASH2 TRPC1 RPTOR ZNF683 GON4L B3GAT2 XYLT1 SEMA4A DAB2IP RBPJ GAPDHS GIPR TRADD METTL6 ZFHX2 BICD1 RHO GASK1A MAML3 TTLL12 CSGALNACT1 SETX TIGD2
MEF2D C16orf96 USP6NL PLXNA2 KLHL1 IFT140 LPAL2 RPL13A PIM3 PELP1 CDH1 RPS27 EP300 TFDP1 H4C16 FAM13A-AS1 ENTREP2 EIF2B3 CEP126 NRCAM ITGAM CXCR2 COX8C PNISR VXN
C2orf42 CAMK4 COIL KRTAP19-4 FRAS1 SLC5A3 PKDCC PRDM8 KLF10 GGNBP2 EPG5 TSHZ3 NRXN1 SAA4 KCNK7 BCAR1 QPCTL HRH2 CHSY3 DKFZP586I1420 LINC03040 SCNN1G CSAG1 CACNA1H SLC35E3
KRT83 NBPF4 MRPL42P5 ECT2L DHX33 NFYC-AS1 GPD2 CHD2 MYO3B ALS2CL HNRNPU MYRF-AS1 PAX7 BCLAF1 LINC00999 HTR1A CD200R1 FAM171B CILP2 NAA10 TMIGD1 PPP1R12B ZNF765 KRTAP25-1 HMGXB3
C1orf220 MROH6 PLXNB3 DPP8 SYP BRD2 FAM131C GPHB5 LOC644794 CADM4 PRSS36 B3GALT5-AS1 KLHL21 DMD POLR3G RUBCNL SULF2 MYBPH GJA9 CNTNAP4 RALGAPA1 TRPM7 LMNTD2 TMSB4XP8 SP100
LMBRD2 B3GNT2 SVEP1 EPB41 UCA1 INTS10 SCFD2 ACAD11 LLGL1 ST3GAL1 DHH PWAR5 MED26 RASA2 KCNAB1 DOCK9 C17orf107 PLA1A RPLP2 TUBGCP6 PAK2 GPR22 YWHAH-AS1 NLGN1 MTSS1
BPNT1 ZNF248 FATE1 CCDC81 CA7 ARTN CSF3R KANSL1 PALMD KCNK1 UGP2 ADORA3 CPB1 PDZD8 ACKR3 TBKBP1 SNX29P2 ZNF404 UNC5C RUNX1 NACAD PTMS NEXN-AS1 OLMALINC TSSK6
REDIC1 TCHH OR1E1 VNN2 KCTD15 STK10 STH SAFB2 RIPK3 RRP15 PANX2 LCE1D ZNF461 TMOD4 SIRPB2 KLHL14 SH2D6 PROS1 FLJ36848 DNAH5 TSPAN10 ZNF705A OR2D2 CCR5 DCST2
GPR62 RAPGEF1 ADRA1B FLJ40288 ZNRF4 SLC26A6 IGSF9B ZNF14 ZNF148 ATP8B4 SLC46A1 CD7 PRRC1 SIRT1 KLHL28 THUMPD2 TTC16 GNLY BRD8 KRTAP5-10 NAV3 SEC31A USPL1 EDRF1 ZNF177
ZNF81 TNRC6B RPL27 FLJ11292 YTHDF2 SLC18A1 ARHGAP27 TANC2 PRKCI RAX2 GABPB2 IL4I1 LINC03042 F2 NGFR AGAP1 ITPKA PCDHGA5 TP53I11 SELPLG CTNND2 PP12613 RNF151 TMEM175 SNTG2
CCDC83 FASTKD2 ENPP7 CUL4B DUSP9 NEAT1 ZNF510 PPIL6 POP1 CTXN3 PBX1 RNF111 ANKK1 SLC7A14 RYR1 RNF149 CCDC40 EVX2 MILR1 MYO1D LOC442572 CERS6 TAB2 RELCH MEIOC
NINL NOP58 GRPEL2 RGS7BP CRPPA CFAP57 MYPOP FGF12 TAS2R39 EPHA7 HOXD11 HDIP1 FGF3 TDRD3 SNAP91 COQ8A SLF1 FLJ21408 TMEM151B EPHA6 CELF5 RGS7 MARCHF8 VPS13B GLIPR1L2
ACOT2 TERF1 ZC3H6 ADGRG6 PPFIA1 SEPTIN7P2 LOC100286895 HERPUD1 HAND1 PTPRQ MBLAC2 GIMAP2 LAX1 VPS50 LRCH1 SORL1 UBE2QL1 TENT4B OSBPL10 ABCC13 APAF1 LCE2C DDHD1 TYMP NTSR1
USP37 PRRC2C SOX5 ATP6AP2 XIST LOC441601 GPR150 PDYN CD68 STRA6 IL38 SECISBP2 NOX1 OR4D10 KIAA1549L PFN3 AP3M2 FBN3 TAT GFOD1 RLIM MRPS6 MIPOL1 SRPK2 PUM1
SYK PIAS2 CDC73 KLHL20 HEATR3 CDC42EP5 LBX2 S100A3 CDX1 BIRC3 DPY19L2P3 EEF1A1 TSBP1 MATR3 SRPK3 CALR ZNF433 NKTR ASIC1 PUS3 ZNF682 MYO15B SLC26A4 FKTN PRSS53
CEBPD GREM2 UCP3 LOC100128416 FPR1 MAPKBP1 RBP2 BEX3 LOC284242 CCL22 ABLIM3 SLAMF8 SOX15 MMP13 ANKRD13C WDFY4 VIPR1 BCAR3 CREBZF PATE2 BICDL2 MYH6 GCSAM ATXN1 HNF1A
OR2M1P BCL11B ANKRD30B FAM187B SVOPL ARID1B TNFSF13B SEC24D NAT2 DOT1L RGPD4 ZNF70 LAMB2P1 UTP3 IBA57 MORF4L2 RIPPLY1 CISD2 CARNS1 ZNF354C ITIH1 POTEA LEFTY1 CTU1 SPMIP9
RNF150 EDEM3 NFKB2 NMT2 ISX LOC100132705 MYH2 CPEB4 GFM2 CYBB LDAF1 CLK4 CRKL GARNL3 DEFB114 DDX55 SSR4P1 PHF20 EEF1B2 AQP2 SFSWAP GDA IFIH1 S100A14 FLJ32742
CEBPZ MUC2 CP SMCO3 CYB5D1 NCOA3 TNRC6C GRHL2 LY6D ANK3 CASKIN1 UTP23 CCR9 GPR34 TRIT1 CEACAM1 IL27 HIP1 ADAMTS2 GRHL3 MCCD1 TTC9B PIRT C2CD5 SYT6
ZNF789 LCE1A CCDC144NL RASL11A NFYC DNAJC11 TGS1 SNAI1 SLC45A2 ASTL RANBP2 WBP11 RADIL RALGPS2 ZNF600 RPL31P11 VRK1 NPIPA3 DMTF1 AHRR BMI1 F7 LOC390760 DPEP2 HERC2P2
SMG1P2 OR51M1 LYPD5 GJA8 LRG1 SH3BGR MGLL CACNG7 DLC1 CACNB4 WDSUB1 PCDHB3 HYCC2 CYLC2 MFSD6L RBM25 KRTAP20-2 LINC00261 SF3A2 HS3ST4 ZNF229 PCDHB12 BAGE3 NPEPPS NFX1
FBXW11 LINC01126 LOC100270746 LINC00479 NOTUM ADAMTS7P3 STX6 MPL MBLAC1 PSD3 KBTBD7 BBS4 LINC00588 RTN4R ATG4C ALLC ERG RPS9 TRAPPC9 MAFIP ZNF836 SUN5 GIP MRPS5 LINC00474
ZFC3H1 MTMR3 TARM1 MAB21L3

Low expression (288):
TCP11L1 UBE2F RUFY1 MXRA7 DHRS7B HDDC2 VEGFB LOC653653 AXL SMYD2 CYSTM1 GLO1 PSAT1 ULK4P3 FAM149B1 EMC9 DDX51 SEPHS1P4 SRI VPS4B SLC35A4 SERTAD3 CLYBL NRARP ALG14
ZDHHC4 NIPA2 KPNA2 ALDOC RETSAT RNF185 DXO ZBED1 ALDH16A1 BNIP1 PHYH LOC729973 TMCO6 NSUN7 PLXNB1 AIF1L TRIM26 TPM4 TMEM107 CD63 AP5S1 DHRS11 SLC25A43 CRADD ADSL
DPAGT1 EDEM2 IGSF11 PAFAH1B2 PCCA HMG20B FBXO7 RUSC1-AS1 ARAF GUCD1 HIF1AN FDPS JPT2 SPAG7 CES2 HOMEZ GSTZ1 DNAAF5 THAP7-AS1 RPP25L CENPL KIF23 GNA12 TTI2 KEAP1
TEX261 CD58 MOB3A MRPL9 C14orf119 ACTMAP POU6F1 ILK MYO19 CD9 NSMCE1 ODAD4 MRPS25 CBR3 BORCS8 RNASE4 FAHD2A GPBP1L1 TFB1M ZFAND4 SNRPD3 DLEU1 MRPL27 CFAP410 DENND2A
SLC7A6 MVK ELP6 CERS1 SCLY MICOS10 RAVER2 TTC8 NEK2 SLC25A1 VKORC1 MRPS18A STARD3 RGS20 LOC100132831 CCM2 GLRX3 HSDL2 RTCB TXNRD3 MEPCE PARK7 FGFR2 TRMT112 DTNA
DPH3 PLEKHJ1 FAM167A PCCB HMMR CETN2 GNG4 MCRS1 DMAC2 SEPHS1P1 HGSNAT MRPS15 RTL5 SOD1 LTO1 CYREN ASB1 FKBP9 MAPKAP1 POLR2D APOOL C2orf76 CAPZA1 U2AF2 TSPAN31
C1orf50 C1orf122 LOC389895 GPRASP3 BCAS4 SPRED1 DNALI1 TMEM230 CAB39L FYN LIN52 CLMB ACTC1 SIK2 GALM CYB5A CYB5R1 LMF1 MDK PLCD1 NQO1 MANSC1 CKAP2 SEC61B TIMM10B
RARRES2 STAMBP ADAM17 LOC389842 PARD3 CLEC4A ATP9B KLHDC8B RFX2 PHF19 C3orf52 CAPS2 RTL1 MECR PCTP SCARA3 TRIM47 TBC1D22A REPIN1 NABP2 ZSCAN12 FAXDC2 IFT56 HCG22 GPX4
AP3S2 SLC2A10 HEBP1 RGS16 FOLH1B CCDC8 MS4A6E RANGRF PTPN18 IAH1 NIPSNAP2 PABPC4 MOCS1 ATP23 ORAI3 DELE1 TXN2 ADHFE1 SHLD1 CHMP3 TPD52L2 LY6K KIF11 FKBP2 TUBG2
MLEC PRDX6 GLDC TIMM13 TCIM TPI1P2 VIM DNAJC4 CD59 GIN1 GPRC5B CSRP1 CTNNBIP1 ASAP3 LRRC57 FLVCR1-DT CFL2 NDUFV3 UBE2NL ATPAF2 CLCN2 NKPD1 PDLIM4 CCNB1 POC1A
LITAF KCTD11 FAM226A HERC6 MOXD1 COX4I1 DHTKD1 PRELID1P1 SCUBE2 MACIR UBE2J1 GPR107 TMEM141 CASP6 LOC727803 HHAT HMGCL EEF2KMT KXD1 NSUN4 MID1IP1 PPP1CA LIX1 RNF34 BBOX1
ZFYVE1 SMIM12 ZMYM4 TTC12 FNDC11 RIMOC1 PEMT TLK1 MSMO1 CDC25A TMEM248 ARHGEF6 CAPNS1
